transcription preinitiation complex assembly
Drosophila melanogaster, Gene Ontology annotations

The formation of a large multiprotein-DNA complex that self-assembles on gene promoter through the sequential recruitment of the general initiation factors that compose the preinitiation complex (PIC). The PIC engages the RNA polymerase on its DNA template strand and sparks polymerization of the first few RNA nucleotides.

Identifier: GO:0070897
Synonyms: DNA-dependent transcriptional preinitiation complex assembly; DNA-templated transcriptional preinitiation complex assembly
Parent terms: is a protein-DNA complex assembly; part of DNA-templated transcription initiation
Child terms with annotated genes: RNA polymerase I preinitiation complex assembly (2); RNA polymerase II preinitiation complex assembly (18); RNA polymerase III preinitiation complex assembly (1)
Aspect: biological process
Evidence codes: IEA electronic annotation

Genes annotated directly (2):
- TfIIB (Transcription factor IIB): involved in, IEA
- Brf (Brf RNA polymerase III subunit): involved in, IEA

Further genes annotated to more specific terms (20):
- Taf11 (TBP-associated factor 11)
- TAF1B (TATA box-binding protein-associated factor RNA polymerase I subunit B)
- TfIIA-S (Transcription-factor-IIA-S)
- Taf12 (TBP-associated factor 12)
- TfIIEbeta (Transcription factor IIEbeta)
- mia (meiosis I arrest)
- TfIIA-S-2 (TfIIA-S-2)
- Taf6 (TBP-associated factor 6)
- Taf2 (TBP-associated factor 2)
- TfIIA-L (Transcription factor IIA L)
- Polr1E (RNA polymerase I subunit E)
- Bdp1 (B double prime 1)
- NC2beta (Negative Cofactor 2beta)
- M1BP (Motif 1 Binding Protein)
- Taf7 (TBP-associated factor 7)
- TfIIEalpha (Transcription factor IIEalpha)
- Taf9 (TBP-associated factor 9)
- Saf6 (SAGA factor-like TAF6)
- Tbp (TATA binding protein)
- Taf1 (TBP-associated factor 1)
